Organism: Homo sapiens
Source: ChEA3 tissue library, circulatory
Content: genes co-expressed with the factor in samples of this tissue

Co-expressed genes (300):
ASB6, OGFR, AOC2, EPHA2, ZNF777, ADPRS, PISD, CDC42EP1, PPAN-P2RY11, STRN4, DHX37, CACTIN, ZNF598, GDF15, STX1A, ZC3H3, GET4, ZNF316, ZNF696, SGTA, LRSAM1, SHISA5, CLASRP, SUPT5H, ZNF319,
ANO7L1, UNC93B1, AP3D1, TSSK5P, UBE2J2, TICAM1, ARHGAP39, VPS37C, SHFL, CAPN15, ZNF296, AMH, SLC5A11, RBCK1, SART1, TWNK, CEP170B, HGS, GNG3, BCAN, CMTR1, SLC25A28, RELA, NLGN3, TECTA,
RNF31, DDX31, CLDN6, PYY2, ZNF628, MTCH1, SNAPC4, SQSTM1, NHLH1, HPX, XAB2, DNAJC11, ZYX, AC068134.10, FARSA, RPTOR, RHBDD3, PTBP1, DGCR8, NOC4L, MYBBP1A, RAPGEFL1, ZNF408, UNC5CL, NEURL3,
ZNF335, CCDC137, YRDC, AXIN1, PARP10, KCTD5, ACR, SRMS, MARS2, CNP, ZNF205, FBRS, RP11-55J15.2, TRMT61A, ZNF653, HELZ2, KLF16, PLEKHM2, ZNF512B, PHC2, PES1, SIRT6, GPN2, KCTD13, EMC6,
DDN, AP5Z1, REM2, SLX9, TRIM26, OVGP1, NCOR2, TMIE, PRR22, IRF7, SUPT6H, SP6, HGFAC, SMTNL1, NLRP9, TADA2B, ISG15, ZNF574, ARTN, WDR45B, FAM194C, SLC8A2, TMCO4, REXO4, FRS3,
OSGIN1, GRINA, USP36, DDX28, INTS5, POLDIP2, KPTN, PRICKLE3, HIRA, TSSC4, CMPK2, LRRC59, DHX58, TTC38, TEKT1, EEFSEC, KTI12, PRKD2, IRF2BP1, TACO1, PLD6, TPRN, GTF2F1, REXO1, ZBTB49,
USP18, OR7E115P, ZC3H18, ZNF787, GOLGA8H, MC5R, TBC1D10B, PDCD2L, PPP6R1, C17orf100, RSAD2, UBQLN4, AIMP2, MED26, VARS1, EIF4G1, AMIGO3, BRPF1, ATP2B3, RRS1, RIPOR1, DNAJA3, TIMM44, NFKBIB, GAK,
ZNF282, TRIM14, SAP130, CEP104, FOSL1, PYY, PML, TMEM222, GFER, FUT7, RNF40, RP11-250H24.2, ESS2, RP11-2C24.5, GUCA1B, FBXO6, HPS1, PRCC, PKN1, ETV7, DOHH, NAPA, DNAJB12, CRTC2, MIA-RAB4B,
FBXO39, MX1, ZNF768, AC005077.14, C19orf47, EHD1, ZNF425, FNDC8, CLUH, INPP5E, CCDC71, LY6E, ULK3, CEACAM20, SMG5, ZNF385A, CIZ1, GTPBP1, IL4I1, DHX30, PPP1R18, KLHL26, DDX51, GIT1, PEX14,
DPP9, AEN, DCLRE1CP1, SNAPC1, RP1-102E24.6, FSD1, IFIT3, UBIAD1, ENDOU, IFI6, AP5B1, RP11-330H6.5, ZNF837, ATXN7L2, TBKBP1, LRRC14, DHX34, OASL, PUS1, AKAP17A, APC2, CORO7-PAM16, SURF6, AJUBA, ZFP41,
ARMC5, SLC12A7, MAIP1, PELP1, SETD1A, IFIT1, VWA3A, TXNDC11, SCRIB, FOXO3B, SPHK1, SOX15, U2AF2, DOLPP1, DASS-161H22.6, AMOTL2, ELAC2, TUT1, ALKBH1, GPATCH1, NR1D1, RASSF1, DCAF15, SLC66A1, ATG2A,
SRP68, SMIM23, ATXN1L, ASCC2, GJB5, RP11-694I15.7, FAM110A, RIGI, NDOR1, PLCH2, DHX16, OR2K2, SRC, MBD1, CTDP1, TFE3, BRPF3, TRAP1, RPUSD1, HERC6, MRPL38, HSD17B3, GRIK4, ARL8A, OAS3

Transcription factor: GMEB2 (glucocorticoid modulatory element binding protein 2)
